Gene set: GOBP_PEPTIDYL_THREONINE_DEPHOSPHORYLATION
Species: Homo sapiens
Database: MSigDB 2026.2.Hs, GO biological process
Description: peptidyl-threonine dephosphorylation
Exact source: GO:0035970

Members (8):
PPM1E, PPM1D, PDP1, DUSP18, PPM1G, PPM1B, DUSP5, DUSP1
